HNRNPA0
Homo sapiens, miEAA, miRTarBase mature

microRNAs (109):
hsa-miR-548av-5p, hsa-miR-1227-5p, hsa-miR-3194-3p, hsa-miR-4766-5p, hsa-miR-552-5p, hsa-miR-3916, hsa-miR-1304-5p, hsa-miR-6129, hsa-miR-4736, hsa-miR-4306, hsa-miR-185-5p, hsa-miR-4789-3p, hsa-miR-5691, hsa-miR-26b-5p, hsa-miR-6805-3p, hsa-miR-6865-5p, hsa-miR-4684-5p, hsa-miR-1226-5p, hsa-miR-1207-5p, hsa-miR-7150, hsa-miR-297, hsa-miR-15a-3p, hsa-miR-3125, hsa-miR-6796-5p, hsa-miR-223-5p,
hsa-miR-3912-3p, hsa-miR-324-3p, hsa-miR-567, hsa-miR-555, hsa-miR-6083, hsa-miR-3151-5p, hsa-miR-6792-5p, hsa-miR-423-3p, hsa-miR-6859-5p, hsa-miR-4510, hsa-miR-6734-5p, hsa-miR-26a-5p, hsa-miR-3156-5p, hsa-miR-6814-5p, hsa-miR-6845-5p, hsa-miR-548ao-5p, hsa-miR-3616-5p, hsa-miR-4643, hsa-miR-466, hsa-miR-484, hsa-miR-4742-5p, hsa-miR-3928-3p, hsa-miR-511-3p, hsa-miR-6834-5p, hsa-miR-520f-5p,
hsa-miR-3691-3p, hsa-miR-4447, hsa-miR-548a-3p, hsa-miR-6856-5p, hsa-miR-3121-3p, hsa-miR-6742-5p, hsa-miR-943, hsa-miR-4795-5p, hsa-miR-6133, hsa-miR-6731-5p, hsa-miR-6833-3p, hsa-miR-6804-5p, hsa-miR-221-3p, hsa-miR-6815-5p, hsa-miR-6127, hsa-miR-4763-3p, hsa-miR-376a-3p, hsa-miR-6732-3p, hsa-miR-6507-5p, hsa-miR-548ax, hsa-miR-4672, hsa-miR-6884-3p, hsa-miR-652-5p, hsa-miR-6760-5p, hsa-miR-4491,
hsa-miR-615-3p, hsa-miR-573, hsa-miR-410-3p, hsa-miR-6877-5p, hsa-miR-4257, hsa-miR-6762-5p, hsa-miR-4657, hsa-miR-146a-3p, hsa-miR-4495, hsa-miR-128-1-5p, hsa-miR-6768-5p, hsa-miR-4282, hsa-miR-590-3p, hsa-miR-6873-5p, hsa-miR-186-5p, hsa-miR-548k, hsa-miR-6130, hsa-miR-5585-5p, hsa-miR-4472, hsa-miR-299-3p, hsa-miR-6134, hsa-miR-877-5p, hsa-miR-128-2-5p, hsa-miR-491-5p, hsa-miR-4529-5p,
hsa-miR-6847-5p, hsa-miR-6758-5p, hsa-miR-8054, hsa-miR-4768-5p, hsa-miR-6809-3p, hsa-miR-5007-5p, hsa-miR-4644, hsa-miR-376b-3p, hsa-miR-8085
